Organism: Arabidopsis thaliana
Source: Gene Ontology annotations
Aspect: biological process
Evidence codes: IBA biological aspect of ancestor; IDA direct assay; IEA electronic annotation; IEP expression pattern; IGI genetic interaction; IMP mutant phenotype; ISS sequence or structural similarity; TAS traceable author statement

Genes annotated directly (272):
- GSTF7: acts upstream of or within, IDA PMID:19857612
- NPR4: acts upstream of or within, IMP PMID:17076807 | involved in, IMP PMID:15634206; IBA; IEA
- GLR3.3: acts upstream of or within, IMP PMID:23952652
- SDF2: acts upstream of or within, IMP PMID:19763086
- EDS16 (ADC synthase superfamily protein): acts upstream of or within, IMP PMID:17513501
- APG5: acts upstream of or within, IEP PMID:21395886
- MYB3R-4: involved in, IMP PMID:20018666
- ER: acts upstream of or within, IMP PMID:15998304
- AS1: acts upstream of or within, IMP PMID:18003921
- WAK1 (cell wall-associated kinase): acts upstream of or within, IMP PMID:20439716
- RLP52: acts upstream of or within, IMP PMID:15923325
- RRTF1: acts upstream of or within, IEP PMID:19656045
- NDR1: acts upstream of or within, IMP PMID:11607554
- AT5G61890: acts upstream of or within, IEP PMID:19656045
- SAG12: acts upstream of or within, IEP PMID:19857612
- RLP30: involved in, IMP PMID:24104566
- SR1: acts upstream of or within, IGI with EDR2 PMID:22345509
- FMO: acts upstream of or within, IEP PMID:21418358
- CZF1: acts upstream of or within, IMP PMID:16925600
- OCP3: acts upstream of or within, IMP PMID:19175769 | involved in, IMP PMID:15923348; IMP PMID:21564353
- AT5G42950: involved in, IMP PMID:29073135
- APG7: acts upstream of or within, IEP PMID:21395886
- ROPGEF4 (RHO guanyl-nucleotide exchange factor 4): acts upstream of or within, IMP PMID:28646554
- BIK1: acts upstream of or within, IMP PMID:16339855 | involved in, IMP
- AT3G13437: acts upstream of or within, IMP PMID:24505441
- SGT1B: acts upstream of or within, IMP PMID:11847308 | involved in, IBA
- CA1 (carbonic anhydrase 1): acts upstream of or within, IDA PMID:19857612
- EML4: involved in, IMP PMID:21830950; IEA
- GSTU13: acts upstream of or within, IMP PMID:29122987
- DABB1: acts upstream of or within, IDA PMID:18674644
- AT2G37130: acts upstream of or within, IMP PMID:17257167
- CYP83B1: acts upstream of or within, IDA PMID:32275065
- DOX1: acts upstream of or within, IDA PMID:24214535
- AT5G38900: acts upstream of or within, IDA PMID:19857612
- MLO12: acts upstream of or within, IMP PMID:16732289
- MYB29: acts upstream of or within, IGI with MYB28 PMID:21418358
- RWA2: acts upstream of or within, IMP PMID:21212300
- PRXCB: acts upstream of or within, IMP PMID:16889645
- PGN: acts upstream of or within, IMP PMID:21653783
- THO1: acts upstream of or within, IMP PMID:22035198
- BAG6: acts upstream of or within, IMP PMID:16636050; IMP PMID:26739014
- CERK1: acts upstream of or within, IMP PMID:18263776
- LOV1: acts upstream of or within, IMP PMID:17804803
- XYL4: acts upstream of or within, IMP PMID:35485198
- WRKY60: acts upstream of or within, IEP PMID:16603654 | involved in, IEA
- MYB122: involved in, IDA PMID:37741284
- AT3G59660: acts upstream of or within, IMP PMID:26739014
- AT1G51090: acts upstream of or within, IEP PMID:19656045
- RBOHD: acts upstream of or within, IMP PMID:19726575
- AT3G01310: acts upstream of or within, IMP PMID:25901085 | involved in, IMP PMID:25901085
- UPI: acts upstream of or within, IMP PMID:21749505
- AT1G05320: involved in, IBA
- IRX1: acts upstream of or within, IMP PMID:17351116
- AT2G22230: acts upstream of or within, IDA PMID:19857612
- MES9 (methyl esterase 9): acts upstream of or within, TAS PMID:18643994
- AGB1: acts upstream of or within, IMP PMID:15998304; IMP PMID:16339801; IMP PMID:18441222
- IPK1: acts upstream of or within, IMP PMID:18643983
- AT5G46870: acts upstream of or within, IMP PMID:30703564
- XLG2: involved in, IGI with CERK1 PMID:35522044
- WRKY54: involved in, IMP PMID:28837631
- RLP23: involved in, IMP PMID:27251392
- AT1G67865: acts upstream of or within, IEP PMID:19656045
- LIF2: acts upstream of or within, IMP PMID:24914891
- AT3G22600: involved in, IMP PMID:30102837
- HUB1: acts upstream of or within, IMP PMID:19286969
- AT1G59970: acts upstream of or within, IMP PMID:28832648
- AT3G61980 (serine protease inhibitor, Kazal-type family protein): acts upstream of or within, IDA PMID:26853817
- CDC5: acts upstream of or within, IMP PMID:17575050
- AT3G10190: acts upstream of or within, IMP PMID:25036661
- NRPD1B: acts upstream of or within, IMP PMID:27341062
- HRD: acts upstream of or within, IEP PMID:19656045 | involved in, IBA
- MYB28: acts upstream of or within, IMP PMID:21418358
- COI1: acts upstream of or within, IMP PMID:17513501
- AT1G17780: acts upstream of or within, IMP PMID:29313416
- AT1G20380: acts upstream of or within, IMP PMID:29272270
- FMO1: acts upstream of or within, IMP PMID:16856982
- AT4G35160: involved in, IMP PMID:34234798
- CYP705A1 (cytochrome P450, family 705, subfamily A, polypeptide 1): involved in, IDA PMID:25724638
- LTI30: acts upstream of or within, IEP PMID:19656045
- ERF104: acts upstream of or within, IMP PMID:19416906
- AT4G17720: acts upstream of or within, IMP PMID:30703564
- AT1G63880: acts upstream of or within, IMP PMID:16623885
- ATG6: acts upstream of or within, IEP PMID:21395886
- TEJ: acts upstream of or within, IMP PMID:19889874
- NRPD2A: acts upstream of or within, IMP PMID:22242006
- PBS2: acts upstream of or within, IMP PMID:10224270 | involved in, IMP PMID:12034891; IMP PMID:12034893; IBA; IEA
- ATE1: acts upstream of or within, IGI with ATE2 PMID:27173012
- EML1: involved in, IMP PMID:21830950; IEA
- RLM1: acts upstream of or within, IMP PMID:16623885
- CYP81F2: acts upstream of or within, IMP PMID:19095900; IDA PMID:32275065
- PEN2: acts upstream of or within, IMP PMID:16293760
- GRXS13: acts upstream of or within, IMP PMID:21756272
- DRM1: acts upstream of or within, IGI with DRM2 PMID:22242006
- atpB (ATP synthase CF1 beta subunit): acts upstream of or within, IDA PMID:19857612
- CLH1 (chlorophyllase 1): acts upstream of or within, IMP PMID:15598807
- AT1G15010: acts upstream of or within, IEP PMID:19656045
- ATL9: acts upstream of or within, IMP PMID:15923325
- AT1G61850: involved in, IMP PMID:17475618
- GSH1: acts upstream of or within, IMP PMID:17144898
- TI1: acts upstream of or within, IMP PMID:17257167
- DGL: acts upstream of or within, IMP PMID:18267087
- BPA1: acts upstream of or within, IMP PMID:30703564
- RD20: acts upstream of or within, IDA PMID:24214535
- AT3G09030: involved in, IMP PMID:29085068
- DL1E: acts upstream of or within, IMP PMID:16824181
- AT2G34930: acts upstream of or within, IMP PMID:15923325
- DRM2: acts upstream of or within, IGI with DRM1 PMID:22242006
- CYP707A1: acts upstream of or within, IEP PMID:19656045
- TMM: involved in, IMP PMID:27446127
- AT2G38870: acts upstream of or within, IMP PMID:17257167
- AT3G04220: acts upstream of or within, IMP PMID:31614458
- ATPMEPCRB: involved in, IEP PMID:34804086
- RAN-1: acts upstream of or within, IMP PMID:33191557
- GAE1: acts upstream of or within, IGI with GAE6 PMID:26813622
- EML2: involved in, IMP PMID:21830950; IEA
- AT5G32450 (RNA binding (RRM/RBD/RNP motifs) family protein): acts upstream of or within, IMP PMID:30703564
- AT1G49050: acts upstream of or within, IMP PMID:26739014
- SYP42: involved in, IMP PMID:11739776; IEA
- RLM3: acts upstream of or within, IMP PMID:18397376
- MIPS2: acts upstream of or within, IMP PMID:18643983
- CIPK25: acts upstream of or within, IEP PMID:19656045
- AT5G36920: involved in, IDA PMID:25593351
- PEN3: acts upstream of or within, IMP PMID:16473969 | involved in, IMP PMID:20605856; IMP PMID:26023163; IMP PMID:26315018; IDA PMID:28434950; 2 more
- SYP43 (syntaxin of plants 43): involved in, IMP PMID:11739776; IEA
- PR4: acts upstream of or within, IDA PMID:19857612 | involved in, IEA
- ATG2: involved in, IMP PMID:21645148
- NdhN: acts upstream of or within, IDA PMID:19857612
- TRX5: acts upstream of or within, IMP PMID:17322408; IMP PMID:23087001
- AT1G67950: acts upstream of or within, IMP PMID:30703564
- PFT1: acts upstream of or within, IMP PMID:19671879
- ATG10: acts upstream of or within, IEP PMID:21395886 | involved in, IMP PMID:21332848
- THE1: acts upstream of or within, IMP PMID:28646554
- SYP121: acts upstream of or within, IGI with SYP122 PMID:15342780
- AT5G47860: involved in, IMP PMID:40671680
- MLO6: acts upstream of or within, IMP PMID:16732289
- PAD3 (Cytochrome P450 superfamily protein): acts upstream of or within, IMP PMID:26813622
- TRX3: acts upstream of or within, IMP PMID:17322408
- PAP5: acts upstream of or within positive effect, IMP PMID:23890153
- WRKY51: acts upstream of or within, IGI with SSI2 PMID:21030507 | involved in, IEP PMID:37752622
- AT1G64700: acts upstream of or within, IEP PMID:32547597
- OZF1 (CCCH-type zinc finger family protein): involved in, IMP PMID:35092410
- RPP1: acts upstream of or within, IMP PMID:16889647; TAS PMID:9811793
- PGIP1: involved in, IDA PMID:35468894
- GSL05: acts upstream of or within, IMP PMID:23335625
- FNR2: acts upstream of or within, IDA PMID:19857612
- CESA4: acts upstream of or within, IMP PMID:17351116
- AHL19: acts upstream of or within, IMP PMID:21864046
- AT5G65530: acts upstream of or within, IMP PMID:25487440 | involved in, IBA
- RDR2: acts upstream of or within, IMP PMID:22242006
- MMP: acts upstream of or within, IMP PMID:28832648
- WRKY40: acts upstream of or within, IEP PMID:16603654 | involved in, IEA
- WRKY50: acts upstream of or within, IGI with SSI2 PMID:21030507
- AT5G52020: acts upstream of or within, IEP PMID:19656045
- WRKY70: acts upstream of or within, IMP PMID:16925600 | involved in, IMP PMID:16623907; IMP PMID:28837631
- AAE3: acts upstream of or within, IMP PMID:22447686
- AT1G35537: acts upstream of or within, IDA PMID:27592418; IMP PMID:34556705
- AT3G45390: involved in, IMP PMID:25083911
- APG8A: acts upstream of or within, IEP PMID:21395886
- EIN2: acts upstream of or within, IMP PMID:17513501; IMP PMID:19889874
- PRT1: acts upstream of or within, IMP PMID:27173012
- CAM7: involved in, IMP PMID:26315018
- RD21A: acts upstream of or within, IMP PMID:22238602
- RING: acts upstream of or within, IMP PMID:20921156
- TSA1: acts upstream of or within, IEP PMID:19656045
- AOS: acts upstream of or within, IMP PMID:26813622
- MAPKKK5: involved in, IEP PMID:27679653; IMP PMID:27679653
- GG1: acts upstream of or within, IMP PMID:18441222 | involved in, IBA
- MES1: acts upstream of or within, TAS PMID:18643994
- CER1: acts upstream of or within, IMP PMID:21386033
- NSI: involved in, IMP PMID:34234798
- PME3: acts upstream of or within negative effect, IMP PMID:21171891
- EARLI1: acts upstream of or within, IMP PMID:17257167
- RBK1 (ROP binding protein kinases 1): involved in, IEP PMID:18088316; IBA
- AZI1: acts upstream of or within, IMP PMID:17257167
- AT3G15356: acts upstream of or within, IDA PMID:19857612
- AT5G42740: acts upstream of or within, IDA PMID:19857612
- AtATG18a: acts upstream of or within, IEP PMID:21395886
- BSK1: involved in, IMP PMID:23532072
- AT3G14460: acts upstream of or within, IMP PMID:30530199
- AT5G64120: acts upstream of or within, IMP PMID:17257167
- AT1G24140: acts upstream of or within, IMP PMID:28832648
- AT1G68110: acts upstream of or within, IEP PMID:29570675
- AT5G39580: acts upstream of or within, IMP PMID:17257167
- APG9: involved in, IEP PMID:21395886
- ATBFRUCT1 (Glycosyl hydrolases family 32 protein): acts upstream of or within, IEP PMID:28066461
- NPR1 (regulatory protein (NPR1)): acts upstream of or within, IMP PMID:17513501 | involved in, IBA; IEA
- TPS-CIN: acts upstream of or within, IMP PMID:25640950
- CYP82G1: involved in, IMP PMID:29271603
- MED21: acts upstream of or within, IMP PMID:19286969 | involved in, IMP PMID:19286969
- WRKY8: acts upstream of or within, IMP PMID:20367464
- GAE6: acts upstream of or within, IGI with GAE1 PMID:26813622
- PRT6: acts upstream of or within, IMP PMID:27173012
- FER: acts upstream of or within, IMP PMID:21071669
- AT4G12490: acts upstream of or within, IMP PMID:17257167
- AT3G45410: involved in, IMP PMID:25083911
- AT1G64195: acts upstream of or within, IDA PMID:34556705; IMP PMID:34556705
- EXO70B1: acts upstream of or within, IMP PMID:24389869
- AT4G20970: acts upstream of or within, IEP PMID:19656045
- PARG2: acts upstream of or within, IMP PMID:19889874
- EMB3011 (RNA helicase family protein): acts upstream of or within, IMP PMID:25902521
- LEA14: acts upstream of or within, IEP PMID:19656045
- ATE2: acts upstream of or within, IGI with ATE1 PMID:27173012
- GLIP1: acts upstream of or within, IMP PMID:16126835 | involved in, IMP PMID:16126835
- PRL1: acts upstream of or within, IMP PMID:17575050
- COR47: acts upstream of or within, IEP PMID:19656045
- AT3G45330: involved in, IMP PMID:25083911
- RIPK: involved in, IMP PMID:39488762
- BDG1 (alpha/beta-Hydrolases superfamily protein): involved in, IMP PMID:17257167
- LTPG1 (glycosylphosphatidylinositol-anchored lipid protein transfer 1): involved in, IMP PMID:19321705; IMP PMID:30102837
- COR15B: acts upstream of or within, IEP PMID:19656045
- RLP3: involved in, IDA PMID:15965251; IMP PMID:23717215
- AT4G31180: acts upstream of or within, IMP PMID:24776930
- OSM34: acts upstream of or within, IDA PMID:19857612
- AT4G16260 (Glycosyl hydrolase superfamily protein): acts upstream of or within, IDA PMID:19857612
- BAK1: acts upstream of or within, IMP PMID:17583510
- AT1G78410 (VQ motif-containing protein): involved in, IMP PMID:29727045
- AT1G55260: involved in, IMP PMID:30102837
- AT5G60280: involved in, IMP PMID:25083911
- HCHIB: acts upstream of or within, IDA PMID:16668004 | involved in, IBA; IEA
- MED8: acts upstream of or within, IMP PMID:19671879 | involved in, IBA
- CHIA: involved in, IBA
- PRXCA: acts upstream of or within, IMP PMID:16889645
- AT2G32240: acts upstream of or within, IGI with AT2G41160, AT3G56740 PMID:30606781 | involved in, IBA
- SYP41: involved in, IMP PMID:11739776; IEA
- HSC70-1: involved in, IMP PMID:18065690
- PBF1: acts upstream of or within, IDA PMID:19857612
- WRKY33: acts upstream of or within, IMP PMID:17059405
- CYP71A13 (cytochrome P450 family 71 polypeptide): acts upstream of or within, IMP PMID:17573535
- AT3G56740 (Ubiquitin-associated (UBA) protein): acts upstream of or within, IGI with AT2G41160 PMID:29313416
- RRF: acts upstream of or within, IDA PMID:19857612
- AT4G30650: acts upstream of or within, IEP PMID:19656045
- ALA3: involved in, IMP PMID:28434950
- AT5G36925 (uncharacterized protein): involved in, IDA PMID:25593351
- FH4: acts upstream of or within, IEP PMID:29937351
- ACBP3: acts upstream of or within, IMP PMID:21670223
- MEE14: acts upstream of or within, IEP PMID:19656045
- AT3G59640: acts upstream of or within, IMP PMID:29101280
- EDM2: acts upstream of or within, IMP PMID:17253987; IMP PMID:20149132
- MOS4: acts upstream of or within, IMP PMID:17575050
- MES7: acts upstream of or within, TAS PMID:18643994
- MLO2: acts upstream of or within, IMP PMID:16732289
- PCK1: acts upstream of or within, IDA PMID:19857612
- HS1: acts upstream of or within, IDA PMID:17720140
- BGLU18: acts upstream of or within, IEP PMID:19656045
- MYBR1: acts upstream of or within, IEP PMID:23067202
- CEP1: involved in, IMP PMID:24605116
- AT3G01210: acts upstream of or within, IMP PMID:30703564
- SUR1: acts upstream of or within, IDA PMID:32213638
- NOXY2: acts upstream of or within, IMP PMID:23370715 | involved in, IMP PMID:26417008
- LTPG2: involved in, IMP PMID:30102837
- DRD1: acts upstream of or within, IMP PMID:22242006
- LYK3 (protein kinase family protein / peptidoglycan-binding LysM domain-containing protein): acts upstream of or within, IMP PMID:24639336
- ARGAH2: acts upstream of or within, IMP PMID:22188168
- AT4G20830 (FAD-binding Berberine family protein): acts upstream of or within, IMP PMID:29396998
- PUX2: involved in, IMP PMID:19176722; IMP PMID:23301616; IBA
- VND7: involved in, IMP PMID:23023171
- SYP122: acts upstream of or within, IGI with SYP121 PMID:15342780
- LURP1: acts upstream of or within, IMP PMID:18346188
- LACS2 (long-chain acyl-CoA synthetase 2): acts upstream of or within, IMP PMID:17396154
- NPR3: acts upstream of or within, IMP PMID:17076807 | involved in, IBA; IEA
- WRR4: acts upstream of or within, IMP PMID:18624640
- WRKY18: acts upstream of or within, IEP PMID:16603654 | involved in, IEA
- DML1: acts upstream of or within, IMP PMID:27341062
- RPP5: acts upstream of or within, IMP PMID:11846877
- RPP4: acts upstream of or within, ISS PMID:11846877
- AT2G30020: acts upstream of or within, IMP PMID:17630279
- SGT1A: involved in, IBA
- MYB46: acts upstream of or within, IMP PMID:21282403
- ABR1: acts upstream of or within, IEP PMID:19656045
- AT5G18610: involved in, IDA PMID:27679653
- BBD1: acts upstream of or within, IMP PMID:20018603
- AT4G26120: involved in, IBA; IEA

Genes annotated directly: involved in, IEA (12):
- EML3 (Emsy N Terminus (ENT)/ plant Tudor-like domains-containing protein)
- AT4G14272 (Defensin-like (DEFL) family protein)
- AT5G08315 (Defensin-like (DEFL) family protein)
- AT4G18823 (Defensin-like (DEFL) family protein)
- AT5G08055 (Defensin-like (DEFL) family protein)
- AT5G16453 (Defensin-like (DEFL) family protein)
- AT3G57970 (Emsy N Terminus (ENT)/ plant Tudor-like domains-containing protein)
- AT1G33607 (Defensin-like (DEFL) family protein)
- AT3G57960 (Emsy N Terminus (ENT) domain-containing protein)
- AT5G19315 (Defensin-like (DEFL) family protein)
- AT4G14276 (Defensin-like (DEFL) family protein)
- AT5G52605 (Defensin-like (DEFL) family protein)

Shown not to apply (4):
- 4CL3 (4-coumarate:CoA ligase 3): involved in, IEP PMID:10417722
- AGG2 (G-protein gamma subunit 2): involved in, IMP PMID:18441222
- GSL05 : involved in, IMP PMID:18790995
- RBOH F (respiratory burst oxidase protein F): involved in, IMP PMID:18790995

Further genes annotated to more specific terms (1):
- AT3G03970 (ARM repeat superfamily protein)

GO term: defense response to fungus
Reactions triggered in response to the presence of a fungus that act to protect the cell or organism.
Identifier: GO:0050832
Synonyms: defence response to fungi; defence response to fungus; defense response to fungi
Parent terms: is a defense response; is a response to fungus
Child terms with annotated genes: antifungal innate immune response (1)
